TG(20:4(8Z,11Z,14Z,17Z)/22:6(4Z,7Z,10Z,13Z,16Z,19Z)/20:4(8Z,11Z,14Z,17Z))
Homo sapiens, Harmonizome dataset HMDB Metabolites of Enzymes

Link: http://www.hmdb.ca/metabolites/HMDB55676
Set type: metabolite
Association: protein-metabolite associations by manual literature curation
Measurement: association by literature curation

Genes (34):
- DGAT1 (diacylglycerol O-acyltransferase 1)
- DGAT2 (diacylglycerol O-acyltransferase 2)
- MOGAT3 (monoacylglycerol O-acyltransferase 3)
- PNPLA3 (patatin like domain 3, 1-acylglycerol-3-phosphate O-acyltransferase)
- PNPLA4 (patatin like domain 4, phospholipase and triacylglycerol lipase)
- LIPG (lipase G, endothelial type)
- CETP (cholesteryl ester transfer protein)
- MGLL (monoglyceride lipase)
- APOC3 (apolipoprotein C3)
- SLC27A1 (solute carrier family 27 member 1)
- LIPE (lipase E, hormone sensitive type)
- PNLIPRP2 (pancreatic lipase related protein 2 (gene/pseudogene))
- APOA5 (apolipoprotein A5)
- CPT1B (carnitine palmitoyltransferase 1B)
- MTTP (microsomal triglyceride transfer protein)
- MOGAT1 (monoacylglycerol O-acyltransferase 1)
- P4HB (prolyl 4-hydroxylase subunit beta)
- CD36 (CD36 molecule (CD36 blood group))
- APOE (apolipoprotein E)
- APOA1 (apolipoprotein A1)
- MOGAT2 (monoacylglycerol O-acyltransferase 2)
- LPL (lipoprotein lipase)
- LIPC (lipase C, hepatic type)
- LIPA (lipase A, lysosomal acid type)
- APOA4 (apolipoprotein A4)
- PNLIP (pancreatic lipase)
- APOB (apolipoprotein B)
- PNLIPRP1 (pancreatic lipase related protein 1)
- PLB1 (phospholipase B1)
- CEL (carboxyl ester lipase)
- LIPF (lipase F, gastric type)
- CES1 (carboxylesterase 1)
- CPT2 (carnitine palmitoyltransferase 2)
- CPT1A (carnitine palmitoyltransferase 1A)
